Organism: Danio rerio
Source: FishEnrichr library Phenotype GeneRIF Predicted zscore
Set type: genes predicted for the term from their co-expression with genes already linked to it

Genes (84):
erbb2, gli2b, cdx4, myf5, sae1, fbn3, flncb, lft1, adgra2, mdka, fbl, prickle1a, nog1, lamb1a, itga5, gpc4, myh10, snai1a, hspb1, vclb, gli2a, cdh2, krt8, ptch2, alcamb,
ybx1, elavl1a, fzd7b, arf1, vangl2, fgf3, gspt1l, qkia, tcf3a, wnt3a, fn1a, lama5, col12a1b, yap1, akt2, hes3, pkd2, snai1b, wnt5b, gli1, mmp14b, bms1, pard6gb, hoxb1a, akap12b,
lbx2, nkx2.7, pdgfrb, hmcn2, ephb4a, igf2bp1, angptl2b, crabp2b, fgfr1a, irx7, ror2, gsc, tfap2c, col18a1a, nucleolin, pes1, sfrp1a, dvl2, lama1, cyp2aa9, actl6a, prdm1a, smarca4a, plod1a, fzd7a,
sec31a, cers2b, frem1b, dcbld2, greb1, wls, smo, efnb2b, cemip2

Gene set: anterior lateral line
